Organism: Mus musculus
Source: miEAA, GO Annotations indirect mature

microRNAs (41):
- mmu-miR-195a-5p
- mmu-miR-1912-3p
- mmu-miR-214-3p
- mmu-miR-3110-5p
- mmu-miR-493-3p
- mmu-miR-7a-5p
- mmu-miR-15b-5p
- mmu-miR-322-5p
- mmu-miR-26a-5p
- mmu-miR-9-5p
- mmu-miR-92a-3p
- mmu-miR-101c
- mmu-miR-1192
- mmu-miR-503-5p
- mmu-miR-5119
- mmu-miR-126a-5p
- mmu-miR-3470b
- mmu-miR-3071-5p
- mmu-miR-137-3p
- mmu-miR-5125
- mmu-miR-497a-5p
- mmu-miR-3473c
- mmu-miR-136-5p
- mmu-miR-410-3p
- mmu-miR-717
- mmu-miR-669a-3p
- mmu-miR-495-3p
- mmu-miR-669a-3-3p
- mmu-miR-133a-3p
- mmu-miR-669o-3p
- mmu-miR-17-5p
- mmu-miR-1907
- mmu-miR-16-5p
- mmu-miR-15a-5p
- mmu-miR-186-5p
- mmu-miR-425-5p
- mmu-miR-3087-3p
- mmu-miR-1264-3p
- mmu-miR-344e-3p
- mmu-miR-210-3p
- mmu-miR-344d-3p

microRNA set: negative regulation of transcription elongation by RNA polymerase II (GO:0034244)
